HCT-116
Homo sapiens, Harmonizome dataset COSMIC Cell Line Gene CNV Profiles

Human colon colorectal carcinoma cell line from a male organism. Human colon carcinoma cell line; established from the primary colon carcinoma of an adult man. (BRENDA Tissue and Enzyme Source Ontology, BTO_0001109)

Set type: cell line
Association: gene-cell line associations by copy number variation of gene across cell lines
Measurement: copy number variation by microarray

Low copy number (2):
- RBFOX1 (RNA binding fox-1 homolog 1)
- ALG1L2 (ALG1 chitobiosyldiphosphodolichol beta-mannosyltransferase like 2)
